Organism: Rattus norvegicus
Source: Gene Ontology annotations
Aspect: biological process
Evidence codes: ISO sequence orthology

Genes annotated directly (2):
- Havcr2 (hepatitis A virus cellular receptor 2): involved in, ISO
- Lgals3 (galectin 3): involved in, ISO

GO term: negative regulation of immunological synapse formation
Any process that stops, prevents or reduces the frequency, rate or extent of immunological synapse formation.
Identifier: GO:2000521
Synonyms: negative regulation of formation of immunological synapse
Parent terms: is a negative regulation of lymphocyte activation; is a regulation of immunological synapse formation
Regulates: negatively regulates immunological synapse formation
